Organism: Homo sapiens
Source: Enrichr library BioPlex 2017
Set type: proteins that physically interact with the named protein or belong to its complex
Resource: http://bioplex.hms.harvard.edu/

Genes (38):
BCL11A, C8orf74, CCDC120, CD44, CD83, CDC50B, CEP295, CHERP, DNAJC30, FAM171B, FCGRT, FGF2, FGFR1, FGFR3, GAPVD1, GOLGA3, IFFO2, IP6K1, KIDINS220, LITAF, LRRIQ1, MRAP2, PKP4, RAET1E, RPS6KA1,
RPS6KA2, RPS6KA3, SDC2, SIGLECL1, SLC9A6, SNX22, SNX24, TIMP1, TSPAN3, U2SURP, UBE4A, UBXN4, XPR1

Set: FGFR2
